Organism: Homo sapiens
Source: ChEA3, ARCHS4 co-expression library
Content: the 300 genes whose expression follows the factor's most closely across public RNA-seq samples

Co-expressed genes (300):
B4GALNT2, TIGD1, CFAP69, FBXO15, GADL1, ADAM32, ANKRD20A8P, INTU, CCDC125, ANKRD20A3P, AKR1B15, FRK, FAM228B, HTN1, CCDC122, RPAP2, CCDC169, SHISA9, TMEM212, KCNV1, TEX9, TRAPPC3L, WDPCP, KIAA1328, CLN5,
NXNL2, APOL4, ZNF670-ZNF695, ASB3, STK33, ZNF471, CAPS2, FSIP2, TMEM182, SPTLC3, MIPOL1, WTIP, ACOT11, POTEC, ZSCAN30, TPH2, ERVW-1, IGFL4, RASEF, ASTN2, SRD5A1, ZNF562, ATP9B, ADAMTSL3, EFCAB6,
ZNF37A, ODF2L, DYNAP, CCDC144A, SPATA6L, MYORG, EPPIN, REXO1L1P, FCRL5, TPTEP1, INO80C, CYSLTR1, TCAF2, SULT1B1, PUS7L, ABCA9, PCDHA4, MYLK3, FGF13, TTC7B, ZNF780A, HTRA4, LDHAL6CP, SFT2D2, WHAMMP3,
XRCC2, KCNB1, SZT2, ANKRD20A19P, CYP46A1, ZNF37BP, NEDD4, CMSS1, GALR1, UNC80, DPY19L2P2, CYB5R4, ZNF480, EFHC1, ZNF280D, SLC22A25, CECR7, ZNF519, LCLAT1, ATP10B, BLOC1S6, DELEC1, GSTO2, TTC34, EFCAB3,
SHC4, MORC4, CYB5R5, CFAP54, WHAMMP2, HNRNPA1P54, DDHD1, ANKRD36BP2, OLA1P3, TEKT4P2, HELB, CCDC30, ZNF736, PARP15, ABCC9, DNAJC10, RDH16, POU5F2, TCTN1, CCDC90B, FER, ORC4, HLA-DQA1, GLIPR1L2, UGGT2,
CYP3A5, LINC00680, PEAK1, KCNE4, MCF2L2, RBM28, ASPA, TMEM45A, PGBD2, SHPRH, FAM47E, FGGY, ATXN3, ALG11, KYNU, CCDC144BP, ALPK1, ATP5F1AP10, ZDHHC15, ANKEF1, GPR137C, KIAA2012, SETMAR, HLA-L, ANKLE1,
CSPG4P12, ASB4, TOGARAM2, REV3L, SUCLG2P4, MED9, PPIP5K2, SCART1, DMAC2L, NFX1, EYS, PATE4, PRDM5, SULT1C5P, FAM120C, PPIAL4G, SLC14A2, CHMP4B, GSTM2, FAM111B, EFCAB12, RAB6C-AS1, GNB2, UTS2B, CDC27P1,
NPAP1, ANKRD20A5P, TMC2, ZBTB37, TEX35, KIR3DX1, POLR1HASP, GRAMD4P3, CCDC148, DNM1P51, DUXAP9, TBC1D32, OR11A1, CTCFL, DRC8, ZNF445, MRPS5, XAF1, USP33, LHFPL5, HTN3, ARL17A, CFAP92, ANKRD18DP, NEGR1,
IQCF3, BET1, RAB5C, RAB35, TTC6, ABCA6, BMS1P1, N4BP2L2, MMS22L, ALG10B, ABO, KLF8, RPL23AP82, ATXN7L3, FAR2P1, GOLGA2P5, U2AF2, ZNF891, ZNF429, RILPL2, CEP43, VPS13B, CCDC171, KPNA5, MPV17L,
EPB41L4A, MBD5, FAM221A, PPP5D1P, PIAS2, HSD17B2, PLA2G12A, ROCK1P1, MGAT4C, NUDT9, MDM4, SLFN12L, GNB1, FOXD4L5, PRDM7, NACC1, ARHGDIA, NDUFA9, LYRM7, GRINA, SAR1B, AKT1, BEST3, TMEM192, ZNF621,
ERF, CA5B, PNPLA4, CRYBB2P1, BMS1P17, PRKCSH, HNRNPUL1, ARHGAP28, APH1A, ICE2, SPEF2, SDF4, PRKACA, PCSK5, KANSL1L, MTO1, MAB21L3, ATP6V0C, TRAF7, TLE5, BAG6, DNAJC5, SBSPON, STK3, CHMP1B2P,
SNX18P3, ADAMTS16, MAP2K2, PFN1P2, ZNF585A, LASP1, GP1BB, ZNF493, GSG1, ZNF200, GSK3A, NELFB, NFE2L1, C2CD3, HYKK, ZNF518A, KMT2C, NAALADL2, MAP7D1, MOGS, DLEU1, KCNC4, PIGP, ZNF773, ISY1-RAB43

Transcription factor: ZNF717 (zinc finger protein 717)
